Organism: Homo sapiens
Source: Human Protein Atlas

Genes (41):
TRAV12-1, DENND2D, ISYNA1, PARVA, NBPF3, RARG, RBL2, CTSF, ITGAE, TC2N, ARHGEF3, TTC39B, PDE2A, TRAJ2, ANKRD34A, ATF7IP2, ORAI1, TMEM106B, GIMAP1-GIMAP5, DTX3, ENSG00000272822, CCNI2, CD247, RAB11FIP5, RASGRF2,
MISO1, TRDV1, IL7R, AMIGO1, TRBJ1-5, GPR171, BMERB1, DNAJC24, TRIM47, FBXO32, TLCD3A, PRKCH, ZNF48, SOAT2, RCAN2, TRAJ19

Gene class: Blood expression cluster 27: T-cells - Unknown function
